# protein localization to nucleus

Organism: Arabidopsis thaliana
Source: Gene Ontology annotations
Aspect: biological process
Evidence codes: IGI genetic interaction; IMP mutant phenotype

A process in which a protein transports or maintains the localization of another protein to the nucleus.

Genes annotated directly (6):
- AT5G19680 (Leucine-rich repeat (LRR) family protein): acts upstream of or within, IGI with TOPP4 PMID:32948668
- NIK1 (NSP-interacting kinase 1): involved in, IMP (has input SAC52) PMID:19112492
- AT3G45260 (C2H2-like zinc finger protein): involved in, IMP PMID:25829440
- MGP (C2H2 and C2HC zinc fingers superfamily protein): involved in, IMP PMID:25829440
- JKD (C2H2-like zinc finger protein): involved in, IMP PMID:25829440
- NUC (C2H2-like zinc finger protein): involved in, IMP PMID:25829440

Further genes annotated to more specific terms (58):
AT1G10390, AT1G12930, AT1G24310, AT1G26170, AT1G59660, AT1G63540, AT1G66080, AT2G05120, AT2G16960, AT2G30050, AT2G41620, AT3G01340, AT3G08943, AT3G08947, AT3G08960, AT3G14120, AT3G16310, AT3G57350, AT3G59020, AT4G12760, AT4G27640, AT4G32910, AT4G38760, AT5G46070, AT5G49305,
AT5G53480, emb2734, EMB2766, FHL, FHY1, IMPA-1, IMPA-2, IMPA-4, IMPA-5, IMPA-6, IMPA-7, IMPA-8, IMPA-9, MOS14, MOS6, MOS7, NTF2A, NTF2B, NTL, NUA, NUP155, RAN-1, RAN2, RAN3, RAN4,
RANBP1, RANGAP1, SAD2, SAR1, SCR, SUN1, SUN2, TRN1

Identifier: GO:0034504
Synonyms: protein localisation to nucleus; protein localization in cell nucleus; protein localization in nucleus
Parent terms: is a protein localization to organelle
Child terms with annotated genes: protein import into nucleus (52); maintenance of protein location in nucleus (4); protein localization to nuclear envelope (4)
